Relations of Homo sapiens MIR203A in curated interaction databases, through Pathway Commons

MIR203A interacts with RIGI (BioGRID) [PMID 32513696].